Gene set: Lenegre disease
Species: Homo sapiens
Database: Enrichr library Rare Diseases AutoRIF ARCHS4 Predictions
Set type: genes associated with a disease
Resource: https://amp.pharm.mssm.edu/geneshot/

Genes (200):
ABLIM1, AC013461.1, ACO2, ACTN2, ADCY5, ADPRHL1, ADSS1, AKAP6, ALPK3, ANKRD1, ANKRD2, APOBEC2, ART3, ASB10, ASB11, ASB15, ASB2, ATP2A1, ATP2A2, BIN1, C10orf71, C14orf180, CA3, CACNA1C, CACNA1S,
CAND2, CASQ1, CASQ2, CAVIN4, CDK18, CH17-472G23.4, CKM, CKMT2, CLIC5, CMYA5, COQ8A, CORO6, COX6A2, COX7A1, CPT1B, CRY2, CSDC2, CSRP3, CTNNA3, CYP2J2, DCAF6, DES, DHRS7C, DMD, ENO3,
FABP3, FBXO40, FHL1, FHOD3, FILIP1, FITM1, FXYD1, FYCO1, GOT1, GPD1L, HHATL, HJV, HRC, HSPB2-C11orf52, HSPB3, HSPB6, HSPB7, HSPB8, ITGA7, JPH2, KCNIP2, KCNJ12, KIF1C, KLHL31, KLHL38,
KLHL41, LAMA2, LDB3, LDHD, LMOD2, LRRC14B, LRRC2, LRRC39, MAOB, MAP4, MB, MFN2, MLIP, MRAS, MYADML2, MYBPC1, MYBPC3, MYF6, MYH7, MYH7B, MYL2, MYL3, MYLK3, MYO18A, MYO18B,
MYOM1, MYOM2, MYOM3, MYOZ1, MYOZ2, MYPN, MYZAP, NDRG2, NEB, NEBL, NEXN, NFE2L1, NMRK2, NPY6RP, NRAP, NT5C1A, OBSCN, OGDH, PACSIN3, PDE4DIP, PDK2, PDLIM3, PDLIM5, PEBP4, PERM1,
PFKM, PGAM2, PGM1, PGM5, PKP2, PLCL1, PLN, PLPP7, POPDC1, POPDC2, PPP1R12B, PPP1R3A, PPP1R3C, PRKAA2, PRKACA, PROB1, PRSS42P, PRSS44P, PTP4A3, PYGM, RAB12, RBM24, RCAN2, RP11-766F14.2, RPL3L,
S100A1, SCN4A, SEMA6C, SGCA, SGCG, SHISA4, SLC25A4, SLC41A1, SLC4A3, SLN, SMCO1, SMPX, SMTNL2, SMYD1, SNTA1, SORBS1, SORBS2, SPEG, SPHKAP, SRL, STYXL2, SVIL, SYNM, SYNPO, SYNPO2L,
SYPL2, TACC2, TCAP, TCEA3, TECRL, TMEM38A, TNNC1, TNNI3, TNNI3K, TNNT2, TNNT3, TOM1L2, TP53INP2, TRDN, TRIM54, TRIM63, TSPAN9, TTN, TXLNB, UNC45B, USP13, WNK2, XIRP1, XIRP2, ZBTB47
